Organism: Homo sapiens
Source: Harmonizome dataset CTD Gene-Chemical Interactions
Set type: chemical
Association: gene-chemical associations by manual literature curation
Measurement: association by literature curation

Genes (116):
ABCB1, ABCC1, ABCC2, ABCC4, ABCG2, ACAT1, ACHE, AK2, ARF1, ATM, ATP2B4, ATP6V0B, ATP7A, BAX, BCL2, BID, BIRC5, CASP3, CASP8, CASP9, CCN1, CCNB1IP1, CCNB2, CDC20, CDKN1A,
CDKN2A, CEL, CES1, CES2, CES3, CFLAR, CHEK1, CHEK2, CLTC, COL7A1, CTBP2, CYP2A6, CYP2C9, CYP3A4, DBF4, DFFB, DLG1, DPYD, EGFR, ERCC1, FAS, HES1, IFNG, IL1B, IL2,
IL6, ITGAE, KANSL1, KRT18, LSM7, MALAT1, MAPK1, MAPK3, MCCC2, MCL1, MLH1, MSH2, MYB, NCOR1, NCSTN, NDRG1, NFKB1, NFKBIA, NR3C1, ORC1, OSMR, PBXIP1, PCNA, PLPP1, POLA1,
POLE2, POLR3G, PPP3CA, PRKCA, PRKCB, PRKCD, PRKCI, PRKDC, PSAT1, RAB31, RAD51, RB1, RBMS1, RELA, REPS1, RFC3, RNF34, SFN, SKP2, SNRPA1, SNRPF, SOD2, SP1, STAT1, STK4,
TGFA, THBS1, TNF, TNFSF10, TOP1, TP53, TPMT, UGT1A, UGT1A1, UGT1A10, UGT1A6, UGT1A7, UGT1A8, UGT1A9, XIAP, XPA

Gene set: irinotecan
Link: http://ctdbase.org/detail.go?type=chem&acc=C051890
